Organism: Homo sapiens
Source: Harmonizome dataset GO Biological Process Annotations 2023
Set type: biological process
Association: gene-biological process associations from curated gene annotations
Measurement: association by literature curation

Genes (7):
ANKRD17, C1QBP, DDX60, DHX58, RIOK3, TKFC, USP17L2

Gene set: regulation of MDA-5 signaling pathway
Any process that modulates the frequency, rate or extent of the series of molecular signals generated as a consequence of the cytoplasmic pattern recognition receptor (PRR) MDA-5 (also known as IFIH1) binding to viral RNA. (Gene Ontology, GO_0039533)
Link: http://amigo.geneontology.org/amigo/term/GO_0039533
